Organism: Mus musculus
Source: miEAA, miRPathDB GO Biological process mature

microRNAs (3):
mmu-miR-151-5p, mmu-miR-1194, mmu-miR-1912-3p

microRNA set: store-operated calcium entry
